GO term: intestinal type I enteroendocrine cell differentiation
Species: Gallus gallus
Database: Gene Ontology annotations
Description: The process in which relatively unspecialized cells acquire specialized structural and/or functional features of an intestinal type I enteroendocrine cell. Intestinal type I enteroendocrine cells are found in the duodenum and jejunum and secrete cholecystokinin.
Identifier: GO:7770022
Synonyms: CCK cell differentiation
Parent terms: is a enteroendocrine cell differentiation; is a intestinal epithelial cell differentiation
Aspect: biological process
Evidence codes: IEA electronic annotation

Genes annotated directly (1):
- ARX (aristaless related homeobox): involved in, IEA
